Relations of Homo sapiens SSH3 in curated interaction databases, through Pathway Commons

SSH3 interacts with ACTA1 (IntAct) [PMID 15660133]; ACTB (HPRD) [PMID 11832213]; AFG2B (BioGRID) [PMID 27432908]; ANGEL1 (IntAct/BioGRID) [PMID 28514442, 33961781]; APEX1 (BioGRID) [PMID 28986522]; APP (BioGRID) [PMID 21832049]; ARHGAP24 (BioGRID) [PMID 36168627]; ASAP1 (BioGRID) [PMID 35831314]; BIRC6 (IntAct/BioGRID) [PMID 27880917]; BLTP3A (BioGRID) [PMID 33961781]; CALU (BioGRID) [PMID 27432908]; CAMK2D (BioGRID) [PMID 33961781]; CAPZA2 (BioGRID) [PMID 35831314]; CCT8L1P (BioGRID) [PMID 27432908]; CDH1 (BioGRID) [PMID 25468996]; CDK5RAP2 (IntAct/BioGRID) [PMID 27880917]; CDK7 (BioGRID) [PMID 35831314]; CFL1 (HPRD) [PMID 11832213]; CORO1B (BioGRID) [PMID 35831314]; CPT2 (BioGRID) [PMID 33961781]; CRYBG3 (IntAct/BioGRID) [PMID 27880917]; DDX39A (BioGRID) [PMID 32393512]; DHX40 (BioGRID) [PMID 35831314]; EEF1AKMT3 (BioGRID) [PMID 33961781]; EIF4B (BioGRID) [PMID 35831314].
SSH3 interacts with ELOA (BioGRID) [PMID 35831314]; FAM162A (BioGRID) [PMID 33961781]; FMC1 (IntAct/BioGRID) [PMID 28514442, 33961781]; HDHD5 (BioGRID) [PMID 27432908]; HERC1 (IntAct/BioGRID) [PMID 27880917, 28514442, 33961781]; HSPA8 (IntAct/BioGRID) [PMID 28514442, 33961781]; HTATIP2 (BioGRID) [PMID 35831314]; INF2 (BioGRID) [PMID 33961781]; JMJD4 (IntAct/BioGRID) [PMID 28514442, 33961781]; KDM5C (IntAct/BioGRID) [PMID 28514442, 33961781]; KEAP1 (BioGRID) [PMID 27432908]; KIAA0232 (IntAct/BioGRID) [PMID 28514442, 33961781]; LARS1 (BioGRID) [PMID 35831314]; LIMK1 (BIND/IntAct/HPRD) [PMID 15660133]; LIPA (BioGRID) [PMID 35831314]; MAIP1 (BioGRID) [PMID 27432908]; MKS1 (IntAct/BioGRID) [PMID 28514442, 33961781]; MTDH (BioGRID) [PMID 22199357]; NBR1 (IntAct/BioGRID) [PMID 27880917]; NCK2 (IntAct/BioGRID) [PMID 32296183]; NPEPPS (BioGRID) [PMID 35831314]; NUDCD1 (BioGRID) [PMID 35831314]; NUMA1 (BioGRID) [PMID 35831314]; NUP205 (BioGRID) [PMID 35831314]; OTUB1 (IntAct/BioGRID) [PMID 26752685].
SSH3 interacts with PAAF1 (BioGRID) [PMID 35831314]; PARN (BioGRID) [PMID 35831314]; PAWR (BioGRID) [PMID 35831314]; PCMT1 (BioGRID) [PMID 27432908]; PFAS (IntAct/BioGRID) [PMID 27880917]; PJA1 (BioGRID) [PMID 33961781]; POLA2 (IntAct/BioGRID) [PMID 28514442]; PSME3 (IntAct/BioGRID) [PMID 27432908, 28514442, 33961781]; RAB25 (BioGRID) [PMID 37232246]; RELA (IntAct/BioGRID) [PMID 27880917]; RFXANK (BioGRID) [PMID 33961781]; RPA1 (BioGRID) [PMID 35831314]; RPA2 (BioGRID) [PMID 35831314]; SF3B3 (BioGRID) [PMID 33961781]; SHMT2 (BioGRID) [PMID 22658674]; SLC4A1AP (IntAct/BioGRID) [PMID 27880917]; SORT1 (IntAct/BioGRID) [PMID 26496610]; STIP1 (BioGRID) [PMID 27432908]; TMEM248 (IntAct/BioGRID) [PMID 26496610]; TRIM35 (BioGRID) [PMID 33961781]; VAT1 (BioGRID) [PMID 35831314]; VPS35 (BioGRID) [PMID 35831314]; YBEY (IntAct/BioGRID) [PMID 28514442, 33961781]; YWHAZ (BIND) [PMID 15660133]; ZNF330 (IntAct/BioGRID) [PMID 27880917].